TNF receptor signaling pathway
Mus musculus, NCI-Nature Pathway Interaction Database, Enrichment Map gene sets

Note: members projected from human orthologs

Genes (46):
Adam17, Bag4, Birc2, Birc3, Casp8, Cav1, Chuk, Cyld, Fadd, Ikbkb, Ikbkg, Madd, Map2k3, Map2k7, Map3k1, Map3k3, Map3k5, Map3k7, Map4k2, Map4k3, Map4k4, Map4k5, Nfkb1, Nrk, Nsmaf,
Prkci, Prkcz, Rack1, Rela, Rffl, Ripk1, Smpd1, Smpd2, Sqstm1, Stat1, Tab1, Tab2, Tnf, Tnfaip3, Tnfrsf1a, Tnfrsf1b, Tnik, Tradd, Traf1, Traf2, Txn1
